NONMMUG018025
Mus musculus, miEAA, NPInter mature

microRNAs (22):
mmu-miR-134-5p mmu-miR-877-5p mmu-miR-206-3p mmu-miR-7670-3p mmu-miR-325-3p mmu-miR-485-5p mmu-miR-544-5p mmu-miR-6382 mmu-miR-338-3p mmu-miR-211-5p mmu-miR-204-5p mmu-miR-370-3p mmu-miR-6349 mmu-miR-22-3p mmu-miR-1928 mmu-miR-196a-5p mmu-miR-1298-5p mmu-miR-28a-5p mmu-miR-532-5p mmu-miR-1a-3p mmu-miR-196b-5p mmu-miR-139-5p
